PRKDC (Homo sapiens): relations recorded in curated interaction databases (part 1 of 2)

PRKDC interacts with AAR2 (BioGRID) [PMID 28515276]; AARS1 (HPRD) [PMID 16263121]; AATK (IntAct/BioGRID) [PMID 35384245]; ABL1 (BioGRID/HPRD) [PMID 9312071]; ACE2 (BioGRID) [PMID 34709727, 36057605]; ACIN1 (BioGRID) [PMID 35831314]; ACSBG1 (IntAct) [PMID 24502978]; ACTG1 (HPRD) [PMID 16263121]; ACTL6A (BioGRID) [PMID 35831314]; ACTN1 (HPRD) [PMID 16263121]; ACTR6 (IntAct) [PMID 24463511]; ADAM11 (BioGRID) [PMID 33961781]; ADAR (BioGRID) [PMID 35831314]; ADCK2 (IntAct/BioGRID) [PMID 32707033]; ADRB2 (BioGRID) [PMID 23798571]; AGR2 (BioGRID) [PMID 30575818]; AHSA1 (IntAct/BioGRID) [PMID 22504172, 24502978]; AICDA (BioGRID) [PMID 15634916, 34983926]; AIMP2 (BioGRID) [PMID 35546148]; AIRE (IntAct/BioGRID) [PMID 20085707]; AKT1 (BIND/BioGRID/HPRD) [PMID 15262962, 15678105]; AKT2 (BioGRID) [PMID 15678105, 16221682]; AKTIP (BioGRID) [PMID 27535835]; ALDOA (HPRD) [PMID 16263121]; ALOX15 (BioGRID) [PMID 18785202].
PRKDC interacts with ANAPC2 (BioGRID) [PMID 26221070]; ANKFY1 (DIP) [PMID 27281218]; ANKRD28 (BioGRID) [PMID 35271311]; ANKRD55 (BioGRID) [PMID 31620119]; ANLN (BioGRID) [PMID 31586073]; ANP32E (IntAct) [PMID 24463511]; ANXA2 (IntAct/BioGRID) [PMID 30021884]; AP1B1 (BioGRID) [PMID 10608806]; AP2M1 (BioGRID) [PMID 19380743]; APEX1 (IntAct) [PMID 20808282]; APLF (IntAct) [PMID 17396150]; APP (IntAct) [PMID 30664241]; AR (IntAct/BioGRID/HPRD) [PMID 15640154, 26175416, 35785414]; ARAF (BioGRID) [PMID 29777862, 34017080]; ARHGEF6 (BioGRID) [PMID 19918261]; ARL10 (BioGRID) [PMID 35844135]; ARNT (BioGRID) [PMID 35031618]; ASB5 (BioGRID) [PMID 24337577]; ASXL1 (BioGRID) [PMID 36180891]; ASXL2 (BioGRID) [PMID 36180891]; ATAD2 (IntAct) [PMID 24502978]; ATG101 (IntAct/BioGRID) [PMID 20562859]; ATG4C (IntAct/BioGRID) [PMID 20562859]; ATM (BioGRID/HPRD) [PMID 10464290, 10608806]; ATOH1 (BioGRID) [PMID 27542412].
PRKDC interacts with ATP1A1 (BioGRID) [PMID 35681168]; ATR (BioGRID) [PMID 29309644]; ATRIP (BIND/BioGRID/HPRD) [PMID 15758953]; ATRX (BioGRID) [PMID 23329831]; ATXN3 (BioGRID) [PMID 30455355]; AUP1 (IntAct/BioGRID) [PMID 22119785]; AURKB (IntAct/BioGRID) [PMID 31586073, 32707033]; AXL (IntAct/BioGRID) [PMID 35384245]; BAD (IntAct/BioGRID) [PMID 31980649]; BAG3 (BioGRID) [PMID 23824909]; BAP1 (BioGRID) [PMID 35446349]; BCL2L1 (BioGRID) [PMID 27684187]; BCL2L14 (IntAct/BioGRID) [PMID 30833792]; BECN1 (IntAct/BioGRID) [PMID 20562859]; BGLT3 (BioGRID) [PMID 32347575]; BIRC3 (BioGRID) [PMID 30948266]; BIRC5 (BioGRID) [PMID 20394854, 21852011]; BLZF1 (HPRD) [PMID 11739746]; BMI1 (BioGRID) [PMID 20668194]; BMPR1A (BioGRID) [PMID 27684187]; BRCA1 (BioGRID) [PMID 10608806, 25223785]; BRD4 (BioGRID) [PMID 31239290, 32416067]; BRD7 (BioGRID) [PMID 30940648]; BRD8 (IntAct) [PMID 24463511]; BTF3 (BioGRID) [PMID 33644029].
PRKDC interacts with BZW1 (BioGRID) [PMID 35831314]; C19orf38 (BioGRID) [PMID 33961781]; C1D (BioGRID/HPRD) [PMID 9679063]; C3orf18 (BioGRID) [PMID 33961781]; CALR (BioGRID) [PMID 35831314]; CAMKK2 (IntAct/BioGRID) [PMID 20562859]; CASP3 (BioGRID/HPRD) [PMID 8642305, 8804412]; CBFA2T2 (IntAct/DIP) [PMID 27281218]; CBFA2T3 (DIP) [PMID 27281218]; CBLL1 (IntAct/BioGRID) [PMID 36266428]; CBX3 (IntAct) [PMID 21888893]; CCAR2 (DIP) [PMID 27281218]; CCDC8 (BioGRID) [PMID 24711643]; CCDC88A (DIP) [PMID 27281218]; CCNB1 (BioGRID) [PMID 26221070]; CCNC (IntAct) [PMID 19047373]; CCNF (BioGRID) [PMID 36114006]; CCT2 (IntAct) [PMID 19047373]; CCT3 (IntAct) [PMID 19047373]; CCT4 (IntAct) [PMID 19047373]; CCT5 (IntAct) [PMID 19047373]; CCT6A (IntAct) [PMID 19047373]; CCT7 (IntAct) [PMID 19047373]; CCT8 (IntAct) [PMID 19047373]; CD247 (IntAct) [PMID 24502978].
PRKDC interacts with CD274 (BioGRID) [PMID 33961781, 36376293]; CD80 (BioGRID) [PMID 33961781]; CD81 (IntAct) [PMID 26212323]; CDC34 (BioGRID) [PMID 29564676]; CDC42 (BioGRID) [PMID 31871319]; CDC5L (IntAct/BioGRID) [PMID 11101529, 20467437, 35831314]; CDC73 (BioGRID) [PMID 27462432]; CDCA5 (BioGRID) [PMID 31010829]; CDH1 (BioGRID) [PMID 35831314]; CDK19 (IntAct) [PMID 19047373]; CDK2 (BioGRID) [PMID 21319273]; CDK5RAP2 (BioGRID) [PMID 29162697]; CDK8 (IntAct) [PMID 19047373]; CDK9 (BioGRID) [PMID 26209609, 27684187]; CENPA (IntAct/DIP/BioGRID) [PMID 20080577]; CFLAR (IntAct) [PMID 24502978]; CFTR (IntAct/BioGRID) [PMID 17110338, 26618866, 29924966, 36012204]; CHAF1A (DIP/BioGRID) [PMID 20080577, 21209461]; CHAF1B (DIP) [PMID 20080577]; CHD1L (IntAct/DIP/BioGRID) [PMID 19661379, 19666485]; CHD3 (BioGRID) [PMID 28977666]; CHD4 (BioGRID) [PMID 28977666]; CHEK1 (BioGRID) [PMID 10608806, 12756247]; CHEK2 (BioGRID) [PMID 10713094, 15668230, 17171639]; CHMP4B (BioGRID) [PMID 31586073].
PRKDC interacts with CHMP4C (BioGRID) [PMID 31586073]; CHRM3 (BioGRID) [PMID 33961781]; CHRM4 (BioGRID) [PMID 33961781]; CHUK (BioGRID/HPRD) [PMID 9632806]; CIB1 (BioGRID/HPRD) [PMID 9372844, 15190070]; CIC (BioGRID) [PMID 29844126]; CIT (BioGRID) [PMID 31586073]; CLEC4D (BioGRID) [PMID 34709727]; CLEC4E (BioGRID) [PMID 34709727]; CLK1 (BioGRID) [PMID 26167880]; CLN3 (IntAct/BioGRID) [PMID 20562859, 23464991]; CLSTN1 (BioGRID) [PMID 33961781]; COPE (BioGRID) [PMID 27684187]; COPS5 (IntAct/BioGRID) [PMID 21145461]; COQ8A (IntAct/BioGRID) [PMID 32707033]; CPN1 (IntAct/BioGRID) [PMID 30021884]; CREM (BioGRID) [PMID 35227662]; CRLF2 (BioGRID) [PMID 33961781]; CRY1 (BioGRID) [PMID 25756610]; CRY2 (BioGRID) [PMID 25756610]; CSNK1A1 (BioGRID) [PMID 27684187, 35271311]; CSNK1G2 (IntAct/BioGRID) [PMID 32707033]; CSNK2A1 (BioGRID) [PMID 22404984]; CSNK2A2 (IntAct) [PMID 20711232]; CTCF (BioGRID) [PMID 30459231].
PRKDC interacts with CTDP1 (BioGRID) [PMID 21450944]; CTNNB1 (BioGRID) [PMID 27684187, 35831314]; CTPS2 (BioGRID) [PMID 22863883]; CTSB (BioGRID) [PMID 34709727]; CTSL (BioGRID) [PMID 34709727]; CTSS (BioGRID) [PMID 34709727]; CUL1 (BioGRID) [PMID 34237211]; CUL3 (IntAct/BioGRID) [PMID 21145461, 26949739, 35563538]; CUL5 (IntAct/BioGRID) [PMID 21145461]; CUL7 (BioGRID) [PMID 24711643]; CWC15 (BioGRID) [PMID 35831314]; CWC27 (BioGRID) [PMID 22939629]; CYLD (BioGRID) [PMID 27591049]; CYREN (BioGRID) [PMID 30017584]; DCAF1 (BioGRID) [PMID 22184063]; DCLRE1B (IntAct/BioGRID) [PMID 26496610]; DCLRE1C (IntAct/BioGRID/HPRD) [PMID 11955432, 15456891, 15936993, 16857680, 22529269, 31900314 and 1 more]; DCPS (BioGRID) [PMID 29478914]; DDA1 (IntAct/BioGRID) [PMID 20562859]; DDR2 (IntAct/BioGRID) [PMID 35384245]; DDRGK1 (BioGRID) [PMID 32807901]; DDX17 (DIP/HPRD) [PMID 15848144, 20080577]; DDX23 (HPRD) [PMID 15848144]; DDX3X (DIP) [PMID 20080577]; DDX5 (DIP/BioGRID/HPRD) [PMID 15848144, 20080577, 22939629, 25210169].
PRKDC interacts with DFFA (BioGRID) [PMID 35831314]; DGCR2 (BioGRID) [PMID 33961781]; DGCR8 (BioGRID) [PMID 34188037]; DHX38 (BioGRID) [PMID 22939629]; DHX9 (IntAct/BioGRID/HPRD) [PMID 15613478, 15848144, 24502978, 35831314]; DIAPH1 (BioGRID) [PMID 35831314]; DLST (BioGRID) [PMID 35831314]; DMAP1 (IntAct) [PMID 24463511]; DNAJA2 (BioGRID) [PMID 35831314]; DNAJC7 (IntAct/BioGRID) [PMID 26496610]; DNASE1L3 (IntAct) [PMID 24502978]; DNHD1 (IntAct) [PMID 24502978]; DOT1L (BioGRID) [PMID 35850772]; DPP4 (BioGRID) [PMID 34709727]; DRD4 (BioGRID) [PMID 33961781]; DSP (DIP) [PMID 20080577]; DTX3 (BioGRID) [PMID 33403043]; DUSP2 (BioGRID) [PMID 28675297]; DUX4 (IntAct/BioGRID) [PMID 26816005]; DYNC1H1 (BioGRID) [PMID 35831314]; DYRK2 (IntAct/BioGRID) [PMID 32707033]; E2F1 (BIND) [PMID 12808131]; E2F3 (IntAct) [PMID 22157815]; E4F1 (BioGRID) [PMID 10608806]; ECT2 (BioGRID) [PMID 31586073].
PRKDC interacts with EED (BioGRID) [PMID 24457600]; EEF1A1 (IntAct) [PMID 20808282]; EEF1G (IntAct) [PMID 24502978]; EEF2 (IntAct/HPRD) [PMID 16263121, 20808282]; EFNA4 (BioGRID) [PMID 33961781]; EFTUD2 (BioGRID/HPRD) [PMID 15848144, 22939629, 28515276]; EGFR (IntAct/BioGRID) [PMID 16982765, 23178489, 23956138, 35384245]; EGLN3 (BioGRID) [PMID 26972000]; EHD1 (BioGRID) [PMID 22863883]; EIF2S1 (BioGRID/HPRD) [PMID 11739746, 35831314]; EIF2S2 (BioGRID/HPRD) [PMID 9442054, 11739746, 35831314]; EIF2S3 (BioGRID) [PMID 35831314]; EIF3H (HPRD) [PMID 16263121]; EIF3M (HPRD) [PMID 16263121]; EIF4A1 (DIP) [PMID 20080577]; EIF4EBP1 (BioGRID) [PMID 10713094]; EIF5 (BioGRID) [PMID 35831314]; EIF5A (IntAct) [PMID 24502978]; ELAVL1 (BioGRID/HPRD) [PMID 15848144, 19322201]; ELK1 (IntAct/BioGRID) [PMID 31980649]; ELP1 (BioGRID) [PMID 18303054]; EMC1 (BioGRID) [PMID 27342126]; EMC2 (BioGRID) [PMID 27342126]; EMD (DIP/BioGRID) [PMID 21346760, 23443559]; EP300 (IntAct/BioGRID) [PMID 20808282, 30110629, 33742100].
PRKDC interacts with EP400 (IntAct) [PMID 24463511]; EPAS1 (BioGRID) [PMID 35031618]; EPC1 (IntAct) [PMID 24463511]; EPC2 (IntAct) [PMID 24463511]; EPHA1 (IntAct/BioGRID) [PMID 28514442, 33961781, 35384245]; EPHB2 (IntAct/BioGRID) [PMID 35384245]; ERG (IntAct/BioGRID) [PMID 21575865, 24591637]; ESR1 (IntAct/BioGRID) [PMID 16794079, 21182205]; ESR2 (IntAct) [PMID 21182203]; ETS1 (IntAct) [PMID 21575865]; ETV1 (IntAct) [PMID 21575865]; EWSR1 (IntAct) [PMID 24502978]; EZH2 (BioGRID) [PMID 36517590]; FAF2 (IntAct/BioGRID) [PMID 22119785]; FAM161A (IntAct/BioGRID) [PMID 30021884]; FAM234A (BioGRID) [PMID 33961781]; FANCD2 (BioGRID) [PMID 31180492]; FASN (HPRD) [PMID 16263121]; FBL (HPRD) [PMID 15848144]; FBP1 (BioGRID) [PMID 32041737]; FBXO6 (BioGRID) [PMID 22268729]; FBXW7 (BioGRID) [PMID 33658012]; FGFR2 (IntAct/BioGRID) [PMID 35384245]; FGFR3 (IntAct/BioGRID) [PMID 35384245]; FH (BioGRID) [PMID 26237645].
PRKDC interacts with FKBP5 (BioGRID) [PMID 35271311]; FKBP8 (BioGRID) [PMID 35271311]; FLII (BioGRID) [PMID 22863883]; FLNA (DIP/BioGRID/HPRD) [PMID 16263121, 20080577, 20305393]; FLT1 (IntAct/BioGRID) [PMID 35384245]; FLT3 (IntAct/BioGRID) [PMID 35384245]; FLT4 (IntAct/BioGRID) [PMID 35384245]; FMO2 (BioGRID) [PMID 22242598]; FN1 (BioGRID) [PMID 19738201]; FOXC1 (BioGRID) [PMID 34551306]; FOXRED2 (IntAct/BioGRID) [PMID 22119785]; FPR1 (BioGRID) [PMID 33961781]; FURIN (BioGRID) [PMID 34709727]; FZR1 (BioGRID) [PMID 26221070]; GABARAP (IntAct) [PMID 20562859]; GABARAPL1 (IntAct) [PMID 20562859]; GABARAPL2 (IntAct) [PMID 20562859]; GABRA1 (BioGRID) [PMID 36030824]; GAPDH (HPRD) [PMID 16263121]; GATA4 (BioGRID) [PMID 35182466]; GCN1 (IntAct/BioGRID) [PMID 19047373, 35831314]; GNAI2 (HPRD) [PMID 16263121]; GOLPH3 (IntAct) [PMID 24485452]; GPR17 (BioGRID) [PMID 33961781]; GPR182 (BioGRID) [PMID 33961781].
PRKDC interacts with GPRC5D (BioGRID) [PMID 33961781]; GRB2 (IntAct) [PMID 12577067]; GRK5 (BioGRID) [PMID 22952844]; GRK6 (IntAct/BioGRID) [PMID 32707033]; GRWD1 (BioGRID) [PMID 29991511]; GSK3A (BioGRID) [PMID 15678105]; GSK3B (BioGRID) [PMID 15678105]; GTF2H2 (BioGRID) [PMID 35831314]; GTF2H2C (BioGRID) [PMID 35831314]; GTF2H2C_2 (BioGRID) [PMID 35831314]; GTF2I (BioGRID) [PMID 22863883]; GTPBP4 (IntAct/BioGRID) [PMID 30021884]; GZMB (BioGRID/HPRD) [PMID 8760815, 9586635]; H1-1 (BioGRID) [PMID 20356835]; H1-10 (HPRD) [PMID 15848144]; H1-2 (BioGRID/HPRD) [PMID 15848144, 18258596]; H2AC11 (IntAct) [PMID 24463511]; H2AC13 (IntAct) [PMID 24463511]; H2AC15 (IntAct) [PMID 24463511]; H2AC16 (IntAct) [PMID 24463511]; H2AC17 (IntAct) [PMID 24463511]; H2AC4 (BioGRID) [PMID 27248496]; H2AC8 (BioGRID) [PMID 27248496]; H2AX (IntAct/BioGRID) [PMID 14627815, 15613478, 18406329, 20085707, 20356835, 22184063 and 1 more]; H2AZ1 (IntAct/BioGRID) [PMID 24463511, 35271311].
PRKDC interacts with H2AZ2 (IntAct) [PMID 24502978]; H2BC10 (IntAct) [PMID 24463511]; H2BC21 (BioGRID) [PMID 35271311]; H2BC3 (BioGRID) [PMID 27248496]; H2BC4 (IntAct) [PMID 24463511]; H2BC6 (IntAct) [PMID 24463511]; H2BC7 (IntAct) [PMID 24463511]; H2BC8 (IntAct) [PMID 24463511]; H3-3A (BioGRID) [PMID 20504901]; H3-3B (BioGRID) [PMID 20504901]; H3C1 (IntAct/DIP/BioGRID) [PMID 20080577, 20504901, 22404984, 24463511, 26527279, 29568061]; H3C10 (IntAct/DIP/BioGRID) [PMID 20080577, 20504901, 22404984, 24463511, 26527279, 29568061]; H3C11 (IntAct/DIP/BioGRID) [PMID 20080577, 20504901, 22404984, 24463511, 26527279, 29568061]; H3C12 (IntAct/DIP/BioGRID) [PMID 20080577, 20504901, 22404984, 24463511, 26527279, 29568061]; H3C2 (IntAct/DIP/BioGRID) [PMID 20080577, 20504901, 22404984, 24463511, 26527279, 29568061]; H3C3 (IntAct/DIP/BioGRID) [PMID 20080577, 20504901, 22404984, 24463511, 26527279, 29568061]; H3C4 (IntAct/DIP/BioGRID) [PMID 20080577, 20504901, 22404984, 24463511, 26527279, 29568061]; H3C6 (IntAct/DIP/BioGRID) [PMID 20080577, 20504901, 22404984, 24463511, 26527279, 29568061]; H3C7 (IntAct/DIP/BioGRID) [PMID 20080577, 20504901, 22404984, 24463511, 26527279, 29568061]; H3C8 (IntAct/DIP/BioGRID) [PMID 20080577, 20504901, 22404984, 24463511, 26527279, 29568061]; H4C1 (IntAct/BioGRID) [PMID 24463511, 24502978, 27248496, 30804502]; H4C11 (IntAct/BioGRID) [PMID 24463511, 24502978, 27248496, 30804502]; H4C12 (IntAct/BioGRID) [PMID 24463511, 24502978, 27248496, 30804502]; H4C13 (IntAct/BioGRID) [PMID 24463511, 24502978, 27248496, 30804502]; H4C14 (IntAct/BioGRID) [PMID 24463511, 24502978, 27248496, 30804502].
PRKDC interacts with H4C15 (IntAct/BioGRID) [PMID 24463511, 24502978, 27248496, 30804502]; H4C16 (IntAct/BioGRID) [PMID 24463511, 24502978, 27248496, 30804502]; H4C2 (IntAct/BioGRID) [PMID 24463511, 24502978, 27248496, 30804502]; H4C3 (IntAct/BioGRID) [PMID 24463511, 24502978, 27248496, 30804502]; H4C4 (IntAct/BioGRID) [PMID 24463511, 24502978, 27248496, 30804502]; H4C5 (IntAct/BioGRID) [PMID 24463511, 24502978, 27248496, 30804502]; H4C6 (IntAct/BioGRID) [PMID 24463511, 24502978, 27248496, 30804502]; H4C8 (IntAct/BioGRID) [PMID 24463511, 24502978, 27248496, 30804502]; H4C9 (IntAct/BioGRID) [PMID 24463511, 24502978, 27248496, 30804502]; HAT1 (DIP) [PMID 20080577]; HDAC11 (IntAct/BioGRID) [PMID 23752268]; HDAC2 (BioGRID) [PMID 30737378]; HDAC3 (BioGRID) [PMID 17242407]; HDAC5 (BioGRID) [PMID 21081666]; HDAC6 (BioGRID) [PMID 33404279]; HDGF (IntAct/BioGRID) [PMID 21907836]; HDLBP (BioGRID/HPRD) [PMID 15723802, 35831314]; HELLS (BioGRID) [PMID 31417184]; HERC2 (DIP) [PMID 20304803]; HEXIM1 (BioGRID) [PMID 29845934, 35831314]; HIF1A (BioGRID) [PMID 15272235, 27320910, 35031618]; HJURP (DIP) [PMID 20080577]; HLA-B (BioGRID) [PMID 33961781]; HMGA1 (BioGRID) [PMID 35271311]; HMGA2 (BioGRID) [PMID 35831314].
PRKDC interacts with HMGB1 (HPRD) [PMID 9722660]; HMGB2 (HPRD) [PMID 9722660]; HNRNPA1 (BioGRID/HPRD) [PMID 14704337, 15848144]; HNRNPA2B1 (HPRD) [PMID 15848144]; HNRNPA3 (IntAct/HPRD) [PMID 15848144, 24502978]; HNRNPC (BioGRID/HPRD) [PMID 14704337, 15848144]; HNRNPH1 (IntAct) [PMID 24502978]; HNRNPK (HPRD) [PMID 15848144]; HNRNPL (HPRD) [PMID 15848144]; HNRNPR (IntAct/HPRD) [PMID 15848144, 20808282]; HNRNPU (IntAct/DIP/HPRD) [PMID 15848144, 20080577, 24502978]; HOXB7 (IntAct/BioGRID/HPRD) [PMID 17308091]; HOXC4 (HPRD) [PMID 11279128]; HSF1 (BioGRID/HPRD) [PMID 9325337]; HSP90AA1 (BioGRID/HPRD) [PMID 2507541, 16263121]; HSP90AB1 (IntAct/BioGRID/HPRD) [PMID 16263121]; HSPA1A (IntAct/HPRD) [PMID 16263121, 20808282]; HSPA1B (IntAct/HPRD) [PMID 16263121, 20808282]; HSPA5 (IntAct/BioGRID) [PMID 26496610, 36042349]; HSPA8 (BioGRID) [PMID 22939629, 27684187, 32687490, 35831314]; HSPB1 (BioGRID) [PMID 30669930]; HSPH1 (HPRD) [PMID 16263121]; IARS2 (HPRD) [PMID 16263121]; IFFO1 (IntAct) [PMID 31548606]; IFI44L (HPRD) [PMID 15848144].
PRKDC interacts with IFITM3 (BioGRID) [PMID 34709727]; IGF1R (IntAct/BioGRID) [PMID 35384245]; IGFBP3 (IntAct) [PMID 23178489]; IKBKB (BioGRID) [PMID 9632806]; IKBKG (IntAct/BioGRID) [PMID 14743216, 31932854]; IL13RA2 (BioGRID) [PMID 33961781]; IL18 (BioGRID) [PMID 35831314]; ILF2 (IntAct/BioGRID/HPRD) [PMID 9442054, 17389650, 20808282, 35831314]; ILF3 (IntAct/BioGRID/HPRD) [PMID 9442054, 11739746, 20808282, 21969602, 35831314]; ILK (IntAct/BioGRID) [PMID 23455922, 25852190, 32707033]; ING3 (IntAct) [PMID 24463511]; IPO9 (IntAct) [PMID 24463511]; IQANK1 (IntAct) [PMID 24502978]; IQCB1 (IntAct/BioGRID) [PMID 21565611]; IRAK1 (IntAct/BioGRID) [PMID 32707033]; ISG15 (IntAct/BioGRID) [PMID 26259872, 33024031]; ITFG1 (BioGRID) [PMID 25437307]; ITGA4 (BioGRID) [PMID 22623428]; ITGB4 (IntAct) [PMID 26175416]; JUN (IntAct/BioGRID/HPRD) [PMID 8464713, 25609649]; JUP (BioGRID) [PMID 35831314]; KAT2A (BioGRID) [PMID 9488450]; KAT2B (HPRD) [PMID 19303849]; KAT5 (IntAct/BioGRID) [PMID 16603769, 24463511]; KAT6A (BioGRID) [PMID 36180891].
PRKDC interacts with KAT8 (BioGRID) [PMID 20479123]; KATNIP (IntAct) [PMID 26714646]; KBTBD4 (BioGRID) [PMID 33417871]; KCTD9 (BioGRID) [PMID 36055981]; KDF1 (BioGRID) [PMID 32239614]; KDR (IntAct/BioGRID) [PMID 35384245]; KIAA1217 (IntAct/BioGRID) [PMID 30021884]; KIF14 (BioGRID) [PMID 31586073]; KIF20A (BioGRID) [PMID 31586073]; KIF23 (BioGRID) [PMID 31586073]; KIR2DL4 (BioGRID) [PMID 33961781]; KLRK1 (BioGRID) [PMID 33961781]; KPNA5 (IntAct) [PMID 25158218]; L1TD1 (IntAct) [PMID 25702638]; LAMC3 (IntAct/BioGRID) [PMID 30021884]; LARP7 (BioGRID) [PMID 29845934]; LATS2 (IntAct/BioGRID) [PMID 32707033]; LDHA (HPRD) [PMID 16263121]; LGR4 (BioGRID) [PMID 24639526]; LIG4 (IntAct/BioGRID/HPRD) [PMID 10608806, 15194694, 22529269, 35831314]; LIN28A (IntAct) [PMID 34816099]; LMBR1L (BioGRID) [PMID 31073040]; LMNA (IntAct/DIP/BioGRID) [PMID 21346760, 35831314]; LMNB1 (DIP) [PMID 21346760]; LMNB2 (DIP) [PMID 21346760].
PRKDC interacts with LMO7 (DIP) [PMID 20080577]; LMTK2 (IntAct/BioGRID) [PMID 35384245]; LNX1 (BioGRID) [PMID 29121065]; LOXL2 (BioGRID) [PMID 31409639]; LPAR4 (IntAct/BioGRID) [PMID 28514442]; LRPPRC (IntAct) [PMID 24502978]; LRRC25 (BioGRID) [PMID 33961781]; LRRC31 (BioGRID) [PMID 33005030]; LRRFIP1 (BioGRID) [PMID 22863883]; LRRK2 (IntAct/BioGRID) [PMID 17400507, 19826009, 31046837]; LYN (BioGRID/HPRD) [PMID 9748231]; MACROH2A1 (IntAct) [PMID 24502978]; MAGEA8 (BioGRID) [PMID 33961781]; MAGED2 (DIP) [PMID 27281218]; MAP1B (BioGRID) [PMID 35777956]; MAP1LC3A (IntAct) [PMID 20562859]; MAP1LC3B (IntAct) [PMID 20562859]; MAP2K7 (IntAct/BioGRID) [PMID 32707033]; MAP3K3 (IntAct) [PMID 14743216]; MAP4 (BioGRID) [PMID 35271311]; MAPK4 (IntAct/BioGRID) [PMID 32707033]; MAPK8 (BioGRID/HPRD) [PMID 11749722]; MAPK9 (BioGRID) [PMID 11749722, 22366412]; MAPKAP1 (IntAct) [PMID 24365180]; MAS1 (BioGRID) [PMID 33961781].